Organism: Mus musculus
Source: CellMarker 2.0
Tissue: Intestine
Condition: normal

Marker genes (9):
- Cck (cholecystokinin): experiment (PMID 30886411)
- Chga (chromogranin A): experiment (PMID 33306673)
- Chgb (chromogranin B): experiment (PMID 33306673)
- Gcg (glucagon): experiment (PMID 30886411)
- Neurod1 (neurogenic differentiation 1): experiment (PMID 33306673)
- Neurod2 (neurogenic differentiation 2): experiment (PMID 30886411)
- Neurog3 (neurogenin 3): experiment (PMID 30886411)
- Sct (secretin): experiment (PMID 30886411)
- Sox4 (SRY (sex determining region Y)-box 4): experiment (PMID 30886411)

Cell type: Enteroendocrine cell, Intestine
Cell Ontology: CL:0000164
Papers: Scalable analysis of cell-type composition from single-cell transcriptomics using deep recurrent learning. Nature methods 2019 (PMID 30886411) | Distinct populations of crypt-associated fibroblasts act as signaling hubs to control colon homeostasis. PLoS biology 2020 (PMID 33306673)
